# ER to Golgi ceramide transport

Organism: Caenorhabditis elegans
Source: Gene Ontology annotations
Aspect: biological process
Evidence codes: IBA biological aspect of ancestor

The directed movement of a ceramide from the endoplasmic reticulum (ER) to the Golgi. Ceramides are a class of lipid composed of sphingosine linked to a fatty acid.

Genes annotated directly (1):
- cert-1 (Ceramide transfer protein): involved in, IBA

Identifier: GO:0035621
Synonyms: endoplasmic reticulum to Golgi ceramide transport; ER to Golgi ceramide translocation; non-vesicular ceramide trafficking
Parent terms: is a intracellular lipid transport; is a ceramide transport
